Gene set: TG(14:0/20:4(5Z,8Z,11Z,14Z)/18:3(9Z,12Z,15Z))
Species: Homo sapiens
Database: Harmonizome dataset HMDB Metabolites of Enzymes
Link: http://www.hmdb.ca/metabolites/HMDB42654
Set type: metabolite
Association: protein-metabolite associations by manual literature curation
Measurement: association by literature curation

Genes (34):
- APOA1 (apolipoprotein A1)
- APOA4 (apolipoprotein A4)
- APOA5 (apolipoprotein A5)
- APOB (apolipoprotein B)
- APOC3 (apolipoprotein C3)
- APOE (apolipoprotein E)
- CD36 (CD36 molecule (CD36 blood group))
- CEL (carboxyl ester lipase)
- CES1 (carboxylesterase 1)
- CETP (cholesteryl ester transfer protein)
- CPT1A (carnitine palmitoyltransferase 1A)
- CPT1B (carnitine palmitoyltransferase 1B)
- CPT2 (carnitine palmitoyltransferase 2)
- DGAT1 (diacylglycerol O-acyltransferase 1)
- DGAT2 (diacylglycerol O-acyltransferase 2)
- LIPA (lipase A, lysosomal acid type)
- LIPC (lipase C, hepatic type)
- LIPE (lipase E, hormone sensitive type)
- LIPF (lipase F, gastric type)
- LIPG (lipase G, endothelial type)
- LPL (lipoprotein lipase)
- MGLL (monoglyceride lipase)
- MOGAT1 (monoacylglycerol O-acyltransferase 1)
- MOGAT2 (monoacylglycerol O-acyltransferase 2)
- MOGAT3 (monoacylglycerol O-acyltransferase 3)
- MTTP (microsomal triglyceride transfer protein)
- P4HB (prolyl 4-hydroxylase subunit beta)
- PLB1 (phospholipase B1)
- PNLIP (pancreatic lipase)
- PNLIPRP1 (pancreatic lipase related protein 1)
- PNLIPRP2 (pancreatic lipase related protein 2 (gene/pseudogene))
- PNPLA3 (patatin like domain 3, 1-acylglycerol-3-phosphate O-acyltransferase)
- PNPLA4 (patatin like domain 4, phospholipase and triacylglycerol lipase)
- SLC27A1 (solute carrier family 27 member 1)
